oxaloacetate transport
Canis lupus familiaris, Gene Ontology annotations

The directed movement of oxaloacetate, the anion of oxobutanedioic acid, into, out of or within a cell, or between cells, by means of some agent such as a transporter or pore.

Identifier: GO:0015729
Parent terms: is a C4-dicarboxylate transport
Child terms with annotated genes: oxaloacetate(2-) transmembrane transport (2)
Aspect: biological process
Evidence codes: IBA biological aspect of ancestor; IEA electronic annotation

Genes annotated directly (2):
- SLC13A5 (solute carrier family 13 member 5): involved in, IBA; IEA
- SLC25A10 (solute carrier family 25 member 10): involved in, IBA

Further genes annotated to more specific terms (1):
UCP2
